Organism: Rattus norvegicus
Source: Gene Ontology annotations
Aspect: biological process
Evidence codes: IEA electronic annotation

Genes annotated directly: involved in, IEA (7):
Lyg1, Lyg2, Pglyrp2, Pglyrp4, Pglyrp3, Pglyrp1, LOC134485743

GO term: peptidoglycan catabolic process
The chemical reactions and pathways resulting in the breakdown of peptidoglycans, any of a class of glycoconjugates found in bacterial cell walls and consisting of long glycan strands of alternating residues of beta-(1,4) linked N-acetylglucosamine and N-acetylmuramic acid, cross-linked by short peptides.
Identifier: GO:0009253
Synonyms: murein catabolic process; murein catabolism; peptidoglycan breakdown; peptidoglycan catabolism; peptidoglycan degradation
Parent terms: is a peptidoglycan metabolic process; is a glycosaminoglycan catabolic process
